Organism: Arabidopsis thaliana
Source: Plant Cistrome DAP-seq (O'Malley et al. 2016)
Assay: DAP-seq on PCR-amplified, unmethylated leaf genomic DNA
Peaks: 527
Target rule: peak summit from 1,000 bp upstream to 200 bp downstream of the gene start

Genes with a peak near their start (133):
AT1G74240, SYN1, AT2G25330, AT5G43660, AT2G06000, AT1G27090, GRIK1, AT-HSFB2B, AT2G24680, AT2G30615, AT3G56510, FER2, AT4G08910, cpHsc70-2, AT5G02450, GSTF6, AT3G05835, Hsp70-15, AT2G08986, SK19, AT2G07687, AT1G67470, NAC2, AT3G17350, AT2G37800,
HSP101, AT4G21250, AT3G61010, LHCB4.2, AT5G55970, AT2G24513, AT2G16586, AT4G28480, HSP70T-2, AT1G59725, AT5G11140, AT1G22110, AT3G41979, SPL4, AT5G52540, ENODL11, AT3G18900, AT3G58820, AT1G74320, RPN1B, AT4G14272, MAC5A, AT3G10439, AT3G06545, AT2G41233,
AT3G48400, RABG3B, TY1, PCNA1, AT1G16180, AT4G17585, AT5G10340, AT3G55230, ftsh4, AT3G47070, AT1G32730, AT2G02750, CDC48, HD2C, AT3G26890, SAP130b, GSTF7, AT2G01021, U6acat, AT2G01010, SUS6, D2HGDH, ACO3, AT5G52901, AT4G29980,
AT2G27200, PCNA2, AT3G05327, AT5G09890, SLAH2, BHLH92, AT3G49720, UCNL, CPN10, AT3G09440, AT1G73380, AT2G29820, VDAC4, AT1G26660, AT5G18970, AT1G02952, AT2G34370, AT3G15909, AT2G31271, AT2G21120, AT1G76770, MAC5B, PRORP1, RHL41, AT3G46390,
AT1G69250, HSFA2, LATE, MEE50, AT1G16170, AT3G44140, PSBX, AT1G10330, AT1G07680, PDE345, GAUT12, AT2G01023, NUP155, CDC48B, ORS1, AT5G41950, AT2G01020, SK18, UBC2, IMS2, AT3G50620, CLPR1, RABB1a, AT1G20430, AT3G02500,
AT5G49555, HSFA7A, AT4G12240, AT1G04645, AT1G67690, AT4G18450, AT3G11770, AT3G45242

Regulon: HSFA1E binding targets
Family: HSF
Product: heat shock transcription factor A1E
GEO sample: GSM1925348
